Relations of Homo sapiens TMEM67 in MSigDB transcription factor motif sets, through Pathway Commons

TMEM67 has its expression controlled by LEF1; MEF2A; RFX1; VSX1.